Organism: Rattus norvegicus
Source: miRDB v6.0
Method: targets predicted by MirTarget, scored from 50 to 100; a score above 80 is most likely real

Predicted targets, score 80 to 90 (20):
- P2ry10b (P2Y receptor family member 10B)
- Rnf103 (ring finger protein 103)
- Canx (calnexin)
- Ift70a1 (intraflagellar transport 70A1)
- Etv5 (ETS variant transcription factor 5)
- Gimd1 (GIMAP family P-loop NTPase domain containing 1)
- Csde1 (cold shock domain containing E1)
- Rprd1a (regulation of nuclear pre-mRNA domain containing 1A)
- Zdhhc21 (zDHHC palmitoyltransferase 21)
- Cptp (ceramide-1-phosphate transfer protein)
- Cops2 (COP9 signalosome subunit 2)
- C2cd2 (C2 calcium-dependent domain containing 2)
- Tpd52l3 (TPD52 like 3)
- Prrg4 (proline rich and Gla domain 4)
- Vps13a (vacuolar protein sorting 13 homolog A)
- Wdr1 (WD repeat domain 1)
- Prss44 (serine protease 44)
- Ndn (necdin, MAGE family member)
- Gja5 (gap junction protein, alpha 5)
- Depdc1b (DEP domain containing 1B)

Predicted targets, score 90 to 100 (7):
- Cbll1 (Cbl proto-oncogene like 1)
- Foxj3 (forkhead box J3)
- Hmcn1 (hemicentin 1)
- Macc1 (MET transcriptional regulator MACC1)
- Nek9 (NIMA-related kinase 9)
- Psme3ip1 (proteasome activator subunit 3 interacting protein 1)
- Sowahc (sosondowah ankyrin repeat domain family member C)

microRNA: rno-miR-191a-3p
